Set: PMC9528698-NIHMS1835045-supplement-Supp Table 12 18.xlsx-TTN control-Gene TTN
Species: Homo sapiens
Database: Enrichr library Rummagene kinases
Study: PMC9528698
Set type: gene sets mined from supplementary tables of open-access papers
Resource: https://rummagene.com/

Genes (98):
ABTB2, ACTA1, ADGRL3, ANTXR2, ARSJ, BACH2, BCL2, BTBD8, C1QTNF7, CDC50A, COLQ, COXFA4, CPEB4, CUX2, DCBLD2, DHCR24, DLG1, DOCK5, EDA2R, EDNRA, EPB41L4B, EPHA10, FARP1, FKBP5, FLNB,
FLNC, FNDC3B, GADD45G, GNB3, GRIA3, HEG1, HEPH, HYAL4, JAK2, KCP, KLHL36, KLRD1, LEPR, LMOD2, MAP2, MB, MBOAT2, MID1, MSH4, MTM1, MYL12A, MYL12B, MYL2, NEB, NNMT,
NOVA1, NPPA, NPPB, OTUD1, PARP8, PCDH9, PDE8B, PDLIM1, PLAT, PLCE1, PM20D2, POM121L2, PPM1E, PROS1, PTPN1, PTPN14, RANBP17, RASD1, RECK, RND3, RNF146, RPGR, RPL8, RPS15, RPS6KA2,
S100A1, SLC1A3, SLC25A5, SLC6A6, SLC7A8, SPOCK1, ST3GAL6, STAT4, TCAP, TENM3, TNNC1, TPD52L1, TPM3, TTLL7, UBB, USP53, WIPF3, XIRP1, XPR1, ZMAT1, ZNF189, ZNF622, ZNF827
